# LINC01558

Organism: Homo sapiens
Source: Enrichr library lncHUB lncRNA Co-Expression
Set type: genes whose expression correlates most with the named gene across public RNA-seq samples
Resource: https://amp.pharm.mssm.edu/lnchub/

Genes (100):
- A1BG (alpha-1-B glycoprotein)
- A1CF (APOBEC1 complementation factor)
- ABCC6 (ATP binding cassette subfamily C member 6)
- ABCG5 (ATP binding cassette subfamily G member 5)
- ABCG8 (ATP binding cassette subfamily G member 8)
- ACOT12 (acyl-CoA thioesterase 12)
- ADH1A (alcohol dehydrogenase 1A (class I), alpha polypeptide)
- AFM (afamin)
- AGXT (alanine--glyoxylate aminotransferase)
- ALB (albumin)
- AMBP (alpha-1-microglobulin/bikunin precursor)
- ANG (angiogenin)
- ANGPTL3 (angiopoietin like 3)
- APOA5 (apolipoprotein A5)
- APOC3 (apolipoprotein C3)
- ARG1 (arginase 1)
- ASGR1 (asialoglycoprotein receptor 1)
- ASGR2 (asialoglycoprotein receptor 2)
- ASL (argininosuccinate lyase)
- BDH1 (3-hydroxybutyrate dehydrogenase 1)
- C4BPB (complement component 4 binding protein beta)
- C6 (complement C6)
- C8A (complement C8 alpha chain)
- C8B (complement C8 beta chain)
- C8G (complement C8 gamma chain)
- CA5A (carbonic anhydrase 5A)
- CCL15 (C-C motif chemokine ligand 15)
- CFHR1 (complement factor H related 1)
- CFHR2 (complement factor H related 2)
- CLDN14 (claudin 14)
- CPB2 (carboxypeptidase B2)
- CPN2 (carboxypeptidase N subunit 2)
- CYP2C8 (cytochrome P450 family 2 subfamily C member 8)
- CYP3A5 (cytochrome P450 family 3 subfamily A member 5)
- CYP4F2 (cytochrome P450 family 4 subfamily F member 2)
- F11 (coagulation factor XI)
- F12 (coagulation factor XII)
- F13B (coagulation factor XIII B chain)
- F2 (coagulation factor II, thrombin)
- F7 (coagulation factor VII)
- F9 (coagulation factor IX)
- FGGY (FGGY carbohydrate kinase domain containing)
- FTCD (formimidoyltransferase cyclodeaminase)
- G6PC1 (glucose-6-phosphatase catalytic subunit 1)
- GJB1 (gap junction protein beta 1)
- GLYCTK (glycerate kinase)
- GPT (glutamic--pyruvic transaminase)
- GYS2 (glycogen synthase 2)
- HAAO (3-hydroxyanthranilate 3,4-dioxygenase)
- HAO1 (hydroxyacid oxidase 1)
- HNF4A (hepatocyte nuclear factor 4 alpha)
- HPX (hemopexin)
- HSD17B6 (hydroxysteroid 17-beta dehydrogenase 6)
- INHBC (inhibin subunit beta C)
- ITIH1 (inter-alpha-trypsin inhibitor heavy chain 1)
- ITIH4 (inter-alpha-trypsin inhibitor heavy chain 4)
- KLKB1 (kallikrein B1)
- KNG1 (kininogen 1)
- LPA (lipoprotein(a))
- MAT1A (methionine adenosyltransferase 1A)
- MLXIPL (MLX interacting protein like)
- MOGAT3 (monoacylglycerol O-acyltransferase 3)
- MPST (mercaptopyruvate sulfurtransferase)
- MST1 (macrophage stimulating 1)
- NR1I2 (nuclear receptor subfamily 1 group I member 2)
- OTC (ornithine transcarbamylase)
- PAH (phenylalanine hydroxylase)
- PANK1 (pantothenate kinase 1)
- PCK2 (phosphoenolpyruvate carboxykinase 2, mitochondrial)
- PIPOX (pipecolic acid and sarcosine oxidase)
- PLA2G12B (phospholipase A2 group XIIB)
- PLG (plasminogen)
- PLGLB1 (plasminogen like B1)
- PLGLB2 (plasminogen like B2)
- PON1 (paraoxonase 1)
- PROC (protein C, inactivator of coagulation factors Va and VIIIa)
- PROZ (protein Z, vitamin K dependent plasma glycoprotein)
- PXMP2 (peroxisomal membrane protein 2)
- RBP4 (retinol binding protein 4)
- RIDA (reactive intermediate imine deaminase A)
- SARDH (sarcosine dehydrogenase)
- SERPINA10 (serpin family A member 10)
- SERPINA4 (serpin family A member 4)
- SERPINC1 (serpin family C member 1)
- SERPIND1 (serpin family D member 1)
- SLC10A1 (solute carrier family 10 member 1)
- SLC22A25 (solute carrier family 22 member 25)
- SLC25A15 (solute carrier family 25 member 15)
- SLC25A20 (solute carrier family 25 member 20)
- SLC27A5 (solute carrier family 27 member 5)
- SLC2A2 (solute carrier family 2 member 2)
- SLC38A3 (solute carrier family 38 member 3)
- SLC38A4 (solute carrier family 38 member 4)
- SLCO1B1 (solute carrier organic anion transporter family member 1B1)
- SPRYD4 (SPRY domain containing 4)
- TFR2 (transferrin receptor 2)
- TLCD4 (TLC domain containing 4)
- TST (thiosulfate sulfurtransferase)
- UGT2B10 (UDP glucuronosyltransferase family 2 member B10)
- UPB1 (beta-ureidopropionase 1)
